thrombospondin complex
Mus musculus, Gene Ontology annotations

A homotrimeric or homopentameric glycoprotein that functions at the interface of the cell membrane and the extracellular matrix through its interactions with proteins and proteoglycans, such as collagens, integrins and fibronectin, to regulate matrix structure and cellular behaviour.

Identifier: GO:1990341
Parent terms: is a extracellular protein-containing complex; part of non-collagenous component of interstitial matrix
Aspect: cellular component
Evidence codes: IEA electronic annotation; NAS non-traceable author statement; TAS traceable author statement

Genes annotated directly (5):
- Thbs1 (thrombospondin 1): part of, TAS PMID:15094109; NAS PMID:15094115; IEA
- Thbs2 (thrombospondin 2): part of, TAS PMID:15094109; NAS PMID:18285447; IEA
- Comp (cartilage oligomeric matrix protein): part of, TAS PMID:15094109; NAS PMID:22573329; IEA
- Thbs3 (thrombospondin 3): part of, TAS PMID:15094109; NAS PMID:18285447; IEA
- Thbs4 (thrombospondin 4): part of, TAS PMID:15094109; IEA
